# Leigh disease

Organism: Saccharomyces cerevisiae S288C
Source: Alliance of Genome Resources disease annotations
Evidence codes: IEA electronic annotation; IMP mutant phenotype; ISS sequence or structural similarity

A cytochrome-c oxidase deficiency disease characterized by progressive loss of mental and movement abilities. Symptoms usually begin between ages of three months and two years and include loss of appetite, vomiting, irritability and seizure activity.

Associated genes (13):
- AIM22 (putative lipoate--protein ligase): implicated via orthology, IEA based on LIPT1 (Hsa) | implicated, IMP PMID:24341803; ISS based on LIPT1 (Hsa) PMID:24341803
- ATP5 (F1F0 ATP synthase subunit 5): implicated, ISS based on ATP5PO (Hsa) PMID:35621276
- ATP6 (F1F0 ATP synthase subunit a): implicated via orthology, IEA based on MT-ATP6 (Hsa) | implicated, IMP PMID:24316278; IMP PMID:30414414; IMP PMID:31276579; 5 more
- COX10 (protoheme IX farnesyltransferase): implicated, ISS based on COX10 (Hsa) PMID:39152498
- COX15 (Cox15p): implicated via orthology, IEA based on COX15 (Hsa)
- PCP1 (rhomboid protease PCP1): implicated via orthology, IEA based on Parl (Mmu)
- SDH1 (succinate dehydrogenase flavoprotein subunit SDH1): implicated, ISS based on SDHA (Hsa) PMID:7550341 | implicated via orthology, IEA based on SDHA (Hsa)
- SDH3 (succinate dehydrogenase cytochrome b subunit SDH3): implicated via orthology, IEA based on Sdhc (Mmu)
- SDH9 (succinate dehydrogenase SDH9): implicated via orthology, IEA based on SDHA (Hsa)
- SHH3 (protein SHH3): implicated via orthology, IEA based on Sdhc (Mmu)
- SHY1 (cytochrome oxidase assembly protein SHY1): implicated via orthology, IEA based on SURF1 (Hsa), Surf1 (Dme), Surf1 (Mmu) | implicated, IMP PMID:11782424; ISS based on SURF1 (Hsa) PMID:11782424
- SOD2 (superoxide dismutase SOD2): implicated via orthology, IEA based on Sod2 (Mmu)
- UGO1 (mitofusin complex protein UGO1): implicated, ISS based on SLC25A46 (Hsa) PMID:27390132

Identifier: DOID:3652
Synonyms: infantile Leigh disease; infantile necrotizing encephalomyelopathy; infantile subacute necrotizing encephalopathy; juvenile Leigh disease; juvenile subacute necrotizing encephalomyelopathy; juvenile subacute necrotizing encephalopathy
Parent terms: is a cytochrome-c oxidase deficiency disease; is a Pyruvate Metabolism, Inborn Errors; is a Metabolic Brain Diseases, Inborn
